Organism: Homo sapiens
Source: miEAA, miRWalk GO mature

microRNAs (25):
- hsa-miR-100-5p
- hsa-miR-124-3p
- hsa-miR-126-3p
- hsa-miR-155-5p
- hsa-miR-16-5p
- hsa-miR-18a-3p
- hsa-miR-192-5p
- hsa-miR-193b-3p
- hsa-miR-197-3p
- hsa-miR-210-3p
- hsa-miR-215-5p
- hsa-miR-24-3p
- hsa-miR-26a-5p
- hsa-miR-296-3p
- hsa-miR-30a-5p
- hsa-miR-324-3p
- hsa-miR-335-5p
- hsa-miR-346
- hsa-miR-484
- hsa-miR-626
- hsa-miR-671-5p
- hsa-miR-7-5p
- hsa-miR-744-5p
- hsa-miR-92a-3p
- hsa-miR-99a-5p

microRNA set: GO0042605 peptide antigen binding
